Organism: Drosophila melanogaster
Source: FlyEnrichr library GO Biological Process 2018
Set type: genes annotated to a Gene Ontology biological process

Genes (43):
- Spn88Ea (Serpin 88Ea)
- 7B2 (7B2)
- sgg (shaggy)
- mira (miranda)
- fzy (fizzy)
- sel (seele)
- Spn55B (Serpin 55B)
- Spn28B (Serpin 28B)
- Spn43Aa (Serpin 43Aa)
- fu (fused)
- Spn38F (Serpin 38F)
- CG11275 (uncharacterized protein)
- slmb (supernumerary limbs)
- Cul3 (Cullin 3)
- STUB1 (STIP1 homology and U-box containing protein 1)
- ago (archipelago)
- Sfp23F (Seminal fluid protein 23F)
- CSN8 (COP9 signalosome subunit 8)
- Spn42Dd (Serpin 42Dd)
- Spn28Dc (Serpin 28Dc)
- Spn42Db (Serpin 42Db)
- Nedd8 (Nedd8 ubiquitin like modifier)
- Acp62F (Accessory gland protein 62F)
- nec (necrotic)
- hpo (hippo)
- Spn88Eb (Serpin 88Eb)
- ebi (ebi)
- cos (costa)
- Sfp24Ba (Seminal fluid protein 24Ba)
- pll (pelle)
- hh (hedgehog)
- Spn28F (Serpin 28F)
- rdx (roadkill)
- casp (caspar)
- Spn27A (Serpin 27A)
- Spn42Dc (Serpin 42Dc)
- ida (imaginal discs arrested)
- faf (fat facets)
- Spn28Da (Serpin 28Da)
- hyd (hyperplastic discs)
- Spn77Ba (Serpin 77Ba)
- Spn42De (Serpin 42De)
- Kaz-m1 (Kazal-type protease inhibitor m1)

Set: regulation of proteolysis (GO:0030162)
